Organism: Danio rerio
Source: Gene Ontology annotations
Aspect: molecular function
Evidence codes: IBA biological aspect of ancestor; IDA direct assay; IEA electronic annotation; IMP mutant phenotype; ISS sequence or structural similarity

Genes annotated directly (12):
- yap1 (Yes1 associated transcriptional regulator): enables, IMP PMID:27428308; IBA
- setd3 (SET domain containing 3, actin histidine methyltransferase): enables, IDA PMID:21307598
- eny2: enables, IEA; ISS; IBA
- atxn7l3a (ataxin 7 like 3a): enables, ISS; IBA; IEA
- mrtfab: enables, IBA; IEA
- ezh2 (enhancer of zeste 2 polycomb repressive complex 2 subunit): enables, IDA PMID:29447387; IDA (part of positive regulation of circadian rhythm; directly positively regulates DNA-binding transcription activator activity, RNA polymerase II-specific) PMID:29447387; IDA (part of positive regulation of hemopoiesis; directly positively regulates DNA-binding transcription activator activity, RNA polymerase II-specific) PMID:29447387; IMP PMID:29447387
- usp16 (ubiquitin specific peptidase 16): enables, ISS; IEA
- atxn7l3b (ataxin 7 like 3b): enables, IBA; IEA
- ncoa2: enables, IEA; ISS; IBA
- myocd (myocardin): enables, IBA; IEA
- mysm1 (Myb-like, SWIRM and MPN domains 1): enables, ISS; IBA
- net1 (neuroepithelial cell transforming 1): enables, IDA (occurs in nucleus; directly positively regulates DNA-binding transcription factor activity, RNA polymerase II-specific) PMID:28778986

Genes annotated directly: enables, IBA (59):
jupb mta1 med13a ncoa7a lmo2 ssbp2a lpin1b med12 cdca4 hcfc2 dyrk1b taf9 si:ch211-15d5.11 med20 crtc1a si:dkey-94l16.4 trip4 ssbp4 si:ch211-260e23.9 lmo1 med27 ssbp2b ssbp3a sertad3 dcaf6
med6 jupa rrp1 taf6l zmiz2 si:dkeyp-69b9.3 pprc1 tada3l kmt2cb lmo3 med16 tp53inp2b hcfc1b calcoco1a zgc:110158 dyrk1ab ctnnb1 tada1 jmy supt3h pygo2 kmt2d si:dkey-93h22.8 mta2 lpin2
crtc2 smarcb1a ppargc1b sertad2a si:ch211-165g14.1 ccdc124 bcl10 crtc3 kmt2ca

Genes annotated directly: enables, ISS (10):
carm1, arglu1a, arid5b, phf2, prkcbb, kat2a, tle3a, cnot9, tdrd3, arglu1b

Genes annotated directly: enables, IEA (10):
crebbpb, kdm1a, bcl9l, mrtfbb, mrtfba, ncoa6, ncoa4, sub1b, bcl9, mrtfaa

Genes annotated directly: enables, IEA; IBA (14):
- cbfb (core-binding factor subunit beta)
- crebbpa (CREB binding lysine acetyltransferase a)
- ep300a (EP300 lysine acetyltransferase a)
- ep300b (EP300 lysine acetyltransferase b)
- maml1
- maml2
- maml3
- ncoa1
- ncoa3
- sfr1 (SWI5-dependent homologous recombination repair protein 1)
- sra1 (steroid receptor RNA activator 1)
- tada2a (transcriptional adaptor 2A)
- tada2b (transcriptional adaptor 2B)
- wbp2 (WW domain binding protein 2)

GO term: transcription coactivator activity
A transcription coregulator activity that activates or increases the transcription of specific gene sets via binding to a DNA-binding transcription factor at a specific genomic locus, either on its own or as part of a complex. Coactivators often act by altering chromatin structure and modifications. For example, one class of transcription coactivators modifies chromatin structure through covalent modification of histones. A second class remodels the conformation of chromatin in an ATP-dependent fashion. A third class modulates interactions of DNA-bound DNA-binding transcription factors with other transcription coregulators. A fourth class of coactivator activity is the bridging of a DNA-binding transcription factor to the general (basal) transcription machinery. The Mediator complex, which bridges sequence-specific DNA binding transcription factors and RNA polymerase, is also a transcription coactivator.
Identifier: GO:0003713
Synonyms: transcription co-activator activity
Parent terms: is a transcription coregulator activity
